Organism: Homo sapiens
Source: Harmonizome dataset PFOCR Pathway Figure Associations 2024
Set type: pathway
Association: protein-pathway associations extracted from figures in published literature
Measurement: association by literature curation

Genes (25):
ATF3, CD14, IRAK4, IRF3, IRF7, LBP, MYD88, RELA, SIGIRR, TAB1, TAB2, TBK1, TIRAP, TLR1, TLR2, TLR3, TLR4, TLR5, TLR6, TLR7, TLR8, TLR9, TNFAIP3, TRAF3, TRAF6

Gene list: PMC2896868__F2
Toll-like receptors in kidney disease (Pathway Figure Optical Character Recognition, )
Study: PMC2896868
Link: https://pfocr.wikipathways.org/figures/PMC2896868__F2.html
